# apicidin

Organism: Homo sapiens
Source: DSigDB
Evidence: ChEMBL activity

Targets (3):
- HDAC3 (histone deacetylase 3)
- HDAC7 (histone deacetylase 7)
- HDAC4 (histone deacetylase 4)
